WAY-326259
Homo sapiens, Probes & Drugs

Targets (5):
- TGR: biochemical pActivity 4.85
- F2 (coagulation factor II, thrombin): biochemical pActivity 9.0
- FTL (ferritin light chain): biochemical pActivity 4.6
- MAPT (microtubule associated protein tau): biochemical pActivity 4.97
- GAA (alpha glucosidase): biochemical pActivity 4.45
